# SARS coronavirus and innate immunity

Organism: Homo sapiens
Source: Harmonizome dataset WikiPathways Pathways 2024
Set type: pathway
Association: protein-pathway associations from curated pathways
Measurement: association by literature curation

Genes (31):
- IFNA13 (interferon alpha 13)
- IFNA1 (interferon alpha 1)
- IRF3 (interferon regulatory factor 3)
- IFNA17 (interferon alpha 17)
- IFNA21 (interferon alpha 21)
- TBK1 (TANK binding kinase 1)
- IFNA8 (interferon alpha 8)
- IFNA4 (interferon alpha 4)
- IFNA7 (interferon alpha 7)
- IRF9 (interferon regulatory factor 9)
- IFIH1 (interferon induced with helicase C domain 1)
- IFNA6 (interferon alpha 6)
- TYK2 (tyrosine kinase 2)
- TLR3 (toll like receptor 3)
- IFNA14 (interferon alpha 14)
- RIGI (RNA sensor RIG-I)
- IFNA5 (interferon alpha 5)
- JAK1 (Janus kinase 1)
- IFNB1 (interferon beta 1)
- TICAM1 (TIR domain containing adaptor molecule 1)
- IKBKE (inhibitor of nuclear factor kappa B kinase subunit epsilon)
- IFNA10 (interferon alpha 10)
- MAVS (mitochondrial antiviral signaling protein)
- IFNA16 (interferon alpha 16)
- IFNAR2 (interferon alpha and beta receptor subunit 2)
- TRAF3 (TNF receptor associated factor 3)
- IFNA2 (interferon alpha 2)
- STAT1 (signal transducer and activator of transcription 1)
- ACE2 (angiotensin converting enzyme 2)
- STAT2 (signal transducer and activator of transcription 2)
- IFNAR1 (interferon alpha and beta receptor subunit 1)

Link: https://www.wikipathways.org/pathways/WP4912.html
